taste bud formation (GO:0061195)
Danio rerio, FishEnrichr library GO Biological Process GeneRIF

Set type: genes linked to the term through PubMed papers that mention both

Genes (9):
- trpv4 (transient receptor potential cation channel, subfamily V, member 4)
- fgf20a (fibroblast growth factor 20a)
- aqp4 (aquaporin 4)
- fgfr1a (fibroblast growth factor receptor 1a)
- cd36 (CD36 molecule (CD36 blood group))
- fgf24 (fibroblast growth factor 24)
- kcnn1b (potassium calcium-activated channel subfamily N member 1b)
- 192346
- sall4 (spalt-like transcription factor 4)
